Disease: epsilon-trimethyllysine hydroxylase deficiency
Species: Homo sapiens
Database: GenCC gene-disease validity submissions
Identifier: MONDO:0010469

Genes (1):
- TMLHE (trimethyllysine hydroxylase, epsilon): limited (unknown, Labcorp Genetics (formerly Invitae)) PMID:21865298 PMID:22566635; limited (x-linked, PanelApp Australia) PMID:21865298
